Disease: familial adult myoclonic epilepsy 7
Species: Xenopus tropicalis
Database: Alliance of Genome Resources disease annotations
Description: A familial adult myoclonic epilepsy that has material basis in a heterozygous 5-bp repeat expansion in the RAPGEF2 gene on chromosome 4q32.1.
Identifier: DOID:0111694
Synonyms: BAFME7; BENIGN ADULT FAMILIAL MYOCLONIC EPILEPSY 7; FAME7; familial cortical myoclonic tremor and epilepsy 7; familial cortical myoclonic tremor with epilepsy 7; FCMTE7
Parent terms: is a autosomal dominant disease; is a familial adult myoclonic epilepsy
Evidence codes: IEA electronic annotation

Associated genes (1):
- rapgef2 (Rap guanine nucleotide exchange factor 2): implicated via orthology, IEA based on RAPGEF2 (Hsa)
